# Wnt-Frizzled-LRP5/6 complex

Organism: Rattus norvegicus
Source: Gene Ontology annotations
Aspect: cellular component
Evidence codes: IEA electronic annotation; ISO sequence orthology

A protein complex containing a secreted Wnt protein associated with its receptor, Frizzled (Fz), and co-receptor low density lipoprotein receptor-related protein 5 (LRP5) or LRP6.

Genes annotated directly (3):
- Fzd8 (frizzled class receptor 8): part of, IEA; ISO
- Lrp6 (LDL receptor related protein 6): part of, IEA; ISO
- Wnt3a (Wnt family member 3A): part of, IEA; ISO

Identifier: GO:1990851
Synonyms: Wnt-FZD-LRP5/6 trimeric complex; Wnt.Fz.LRP ternary complex
Parent terms: is a plasma membrane protein complex
